N-acylphosphatidylethanolamine-specific phospholipase D activity
Candida dubliniensis CD36, Gene Ontology annotations

Catalysis of the reaction: an N-acyl-1,2-diacyl-sn-glycero-3-phosphoethanolamine (NAPE) + H2O = an N-acylethanolamine (NAE) + a 1,2-diacyl-sn-glycero-3-phosphate + H+.

Identifier: GO:0070290
Synonyms: N-acyl-phosphatidylethanolamine-specific phospholipase D activity; NAPE-specific phospholipase D activity
Parent terms: is a D-type glycerophospholipase activity
Aspect: molecular function
Evidence codes: IEA electronic annotation

Genes annotated directly (1):
- CD36_00400 (N-acetylphosphatidylethanolamine-hydrolyzing phospholipase D): enables, IEA
